Organism: Homo sapiens
Source: ChEA3 tissue library, innate immunity
Content: genes co-expressed with the factor in samples of this tissue

Co-expressed genes (300):
PHF8 EP300 TRRAP GPATCH8 SF3A1 PDPK1 ATXN1L BAZ2A SON NSD1 GLYR1 PBX2 TRAPPC10 ATXN7 SPEN DIAPH1 CREBBP PRP4K INO80 WBP11 CNOT1 WAC TET3 ASXL2 MED1
MAML1 ACTN4 TMEM131 QRICH1 MCM3AP SYNRG ANKRD13A MED13L SRRM2 ANKHD1-EIF4EBP3 MLLT10 ARID1A CBL TSSK4 GBF1 CPSF7 PRRC2A BRD2 ATXN7L3 REPIN1 IKZF1 CTCF ATP2A2 NFATC2IP BCLAF1
RCOR1 ZNF609 RPRD2 PABIR2 KDM5C ZC3H11A SAP130 PAPOLA TOPBP1 POM121 PRPF8 BICRAL SUZ12 AFF1 HNRNPUL1 SF1 MED14 UPF2 AC125232.1 MARF1 FOXJ2 WDR82 MED12 SRCAP MSL2
DNHD1 HIPK1 KHDC4 DIDO1 RAB5B SP1 SMG1 DCAF8 SEC16A NBPF12 ZFP91 IKZF4 BAZ1B SCAF8 TAF4 PIGCP1 KANSL1 TNKS2 AP1G1 YY1 CRAMP1 TAB2 MYSM1 HNRNPA1P49 GOLGA8K
PDPK2P UVRAG DOCK8 MYLIP MNT PRRC2C SF3B1 GOLGA8H PRPS1P2 RANBP9 TRAPPC8 NIPBL PCF11 CCAR1 STIM2 XPO1 NCOA2 SPOPL ZBTB2 STAT6 SENP1 RAVER1 CIC WNK1 ATG2B
KDM1B CHD8 ZNF740 ZBTB11 XPO7 KLHL15 UBR4 KATNIP SMCR8 ARF3 ZBTB40 ARID1B RP11-438J1.1 NFAT5 UBP1 NRDC DDX42 ZNF217 CEP350 SETD1B USP32 DDX39B POGZ ZNF621 UBN1
DDX3X PKN2 AHCYL2 DLG1 CHD1 OSBP TSHZ1 ZNF207 ZNF384 NCOA3 RAVER2 SREBF2 SNRNP200 KHSRP NOP9 TCF20 AHCTF1 GABRR2 MEF2D CICP14 KDM2B ARFGEF1 RAB11FIP1 HECTD4 NUP153
FBXL14 SRGAP2D APAF1 UBAP2L PAK2 ATP11A BCL9L TRIP12 TNRC6A R3HDM1 ROCK1 AKNA MBTD1 SMARCD1 UBQLN1 RAPGEF1 NR2C2 AC087163.2 PRR12 PPP4R3A CSF2RB SMARCA2 STAG1 GATAD2B RALGAPB
BEND3P3 SEC31A USP34 SLMAP SPG11 LCP1 SIRT1 ASH1L ARFGEF2 EIF4G2 EIF4G1 TMED8 BAG6 USP7 EIF2AK4 ADAR FRYL UBR5 NUFIP2 OTULIN KPNB1 MTPN CDK12 TUBGCP3 DDX46
SETD2 UBE3C SIN3A FNBP1 CCNT1 ANKRD17 SLC7A6 MTMR12 PIP5K1A POM121C VIRMA UBE4B ZC3H7B KDM5A RIC1 SCAF11 HIP1 ZCCHC8 BTAF1 LIMD1 SYNJ1 XPO6 TOR1AIP1 SH2B3 PI4KA
ATP11B PPP1R9B TBCEL USP24 ZFC3H1 GTF2I KMT2C ZC3H7A ILF3 MTMR4 NBPF11 FOXN3 UBXN4 PTP4A2 PAXBP1 ZMYND8 SEPTIN6 WASF2 CTDSP2 MDC1 MBTPS1 PKD1P1 SETDB1 ELF1 RASSF2
PDS5A NUP50 EIF2AK1 PDPR RP11-488L18.4 EP400 DNAJC21 CHAMP1 KCNC3 DHX9 SRGAP2 ENTPD4 PAN2 NUP205 IREB2 CEP120 SFMBT2 MARS1 PHC3 AKAP13 SUPT20H KLF13 PPP1R16B SMARCC1 HSP90AB1

Transcription factor: KDM2A (lysine demethylase 2A)
